IKZF5 (Homo sapiens): relations recorded in MSigDB transcription factor motif sets

IKZF5 has its expression controlled by AHR; ALX1; BPTF; IL10; MEIS1; MYOD1; PAX2; PAX8; PRRX2; SP1; SP3; TCF3; TGIF1; TRAF4; VSX1.